# LMO1 (LIM domain only 1)

Organism: Homo sapiens
Source: TransmiR v3, ChIP-seq

Level 1: binding at a predicted promoter (1):
- hsa-mir-12136

Level 2: binding at a promoter supported by high-throughput data (1):
- hsa-mir-4485
